microRNA set: CAGAUGU
Species: Mus musculus
Database: miEAA, miRBase Seed family mature

microRNAs (1):
mmu-miR-1942
